Organism: Homo sapiens
Source: Human Phenotype Ontology gene annotations

Genes with this phenotype in their diseases (6):
- B3GALT6 (beta-1,3-galactosyltransferase 6): Al-Gazali Syndrome (OMIM:609465, 1/1)
- CHSY1 (chondroitin sulfate synthase 1): Temtamy preaxial brachydactyly syndrome (ORPHA:363417, occasional)
- FGFR2 (fibroblast growth factor receptor 2): Saethre-Chotzen syndrome (ORPHA:794, occasional)
- FGFR3 (fibroblast growth factor receptor 3): Saethre-Chotzen syndrome (ORPHA:794, occasional)
- HOXA11 (homeobox A11): radioulnar synostosis with amegakaryocytic thrombocytopenia 1 (OMIM:605432)
- TWIST1 (twist family bHLH transcription factor 1): Saethre-Chotzen syndrome (ORPHA:794, occasional)

Phenotype: Proximal radio-ulnar synostosis
An abnormal osseous union (fusion) between the proximal portions of the radius and the ulna.
Identifier: HP:0005037
Parent terms: is a Radioulnar synostosis
